Organism: Homo sapiens
Source: Probes & Drugs

Targets (6):
- PIK3CD (phosphatidylinositol-4,5-bisphosphate 3-kinase catalytic subunit delta): biochemical pActivity 6.6
- PIK3C3 (phosphatidylinositol 3-kinase catalytic subunit type 3): inhibitor; biochemical pActivity 6.05
- PIK3CA (phosphatidylinositol-4,5-bisphosphate 3-kinase catalytic subunit alpha): biochemical pActivity 5.4
- GRK2 (G protein-coupled receptor kinase 2): inhibitor; biochemical pActivity 5.8
- PIK3CB (phosphatidylinositol-4,5-bisphosphate 3-kinase catalytic subunit beta): inhibitor; biochemical pActivity 7.32
- PIK3CG (phosphatidylinositol-4,5-bisphosphate 3-kinase catalytic subunit gamma): biochemical pActivity 5.0

Compound: GSK2297542
